# Eif5a

Organism: Mus musculus
Source: miEAA, NPInter mature

microRNAs (2):
mmu-miR-3072-3p mmu-miR-671-3p
